Disease: retinitis pigmentosa 67
Species: Rattus norvegicus
Database: Alliance of Genome Resources disease annotations
Description: A retinitis pigmentosa that has material basis in mutation in the NEK2 gene on chromosome 1q32.
Identifier: DOID:0110359
Synonyms: NEK2-RELATED CONDITION; RP67
Parent terms: is a retinitis pigmentosa
Evidence codes: IEA electronic annotation

Associated genes (2):
- Nek2 (NIMA-related kinase 2): implicated via orthology, IEA based on NEK2 (Hsa)
- Nek2l1 (NIMA (never in mitosis gene a)-related kinase 2-like 1): implicated via orthology, IEA based on NEK2 (Hsa)
